Organism: Homo sapiens
Source: Harmonizome dataset Hub Proteins Protein-Protein Interactions
Set type: hub protein
Association: protein-hub protein associations from aggregated protein-protein interaction data
Measurement: association by data aggregation

Genes (118):
- A2M (alpha-2-macroglobulin)
- ACSL1 (acyl-CoA synthetase long chain family member 1)
- AIRE (autoimmune regulator)
- APC (APC regulator of Wnt signaling pathway)
- APOB (apolipoprotein B)
- APP (amyloid beta precursor protein)
- ARRB1 (arrestin beta 1)
- ARRB2 (arrestin beta 2)
- BCAR1 (BCAR1 scaffold protein, Cas family member)
- BRAF (B-Raf proto-oncogene, serine/threonine kinase)
- CASP12 (caspase 12 (gene/pseudogene))
- CASP7 (caspase 7)
- CDK9 (cyclin dependent kinase 9)
- COPS5 (COP9 signalosome subunit 5)
- DDX24 (DEAD-box helicase 24)
- DLG4 (discs large MAGUK scaffold protein 4)
- DNAJC1 (DnaJ heat shock protein family (Hsp40) member C1)
- DNAJC10 (DnaJ heat shock protein family (Hsp40) member C10)
- DPH1 (diphthamide biosynthesis 1)
- DPYSL5 (dihydropyrimidinase like 5)
- EGFR (epidermal growth factor receptor)
- EIF2AK3 (eukaryotic translation initiation factor 2 alpha kinase 3)
- EPM2A (EPM2A glucan phosphatase, laforin)
- ERN1 (endoplasmic reticulum to nucleus signaling 1)
- ERP29 (endoplasmic reticulum protein 29)
- ESR1 (estrogen receptor 1)
- F8 (coagulation factor VIII)
- GABARAP (GABA type A receptor-associated protein)
- GABARAPL1 (GABA type A receptor associated protein like 1)
- GABARAPL2 (GABA type A receptor associated protein like 2)
- GRB2 (growth factor receptor bound protein 2)
- GRIA1 (glutamate ionotropic receptor AMPA type subunit 1)
- GRIA2 (glutamate ionotropic receptor AMPA type subunit 2)
- GRIA3 (glutamate ionotropic receptor AMPA type subunit 3)
- GRIA4 (glutamate ionotropic receptor AMPA type subunit 4)
- H2AX (H2A.X variant histone)
- HLA-C (major histocompatibility complex, class I, C)
- HSPBP1 (HSPA (Hsp70) binding protein 1)
- HSPD1 (heat shock protein family D (Hsp60) member 1)
- HTR3A (5-hydroxytryptamine receptor 3A)
- IGHM (immunoglobulin heavy constant mu)
- IKBKB (inhibitor of nuclear factor kappa B kinase subunit beta)
- IKBKG (inhibitor of nuclear factor kappa B kinase regulatory subunit gamma)
- IL7R (interleukin 7 receptor)
- KRT18 (keratin 18)
- KRT8 (keratin 8)
- LCT (lactase)
- LDLR (low density lipoprotein receptor)
- MAP1LC3A (microtubule associated protein 1 light chain 3 alpha)
- MAP1LC3B (microtubule associated protein 1 light chain 3 beta)
- MAP3K1 (mitogen-activated protein kinase kinase kinase 1)
- MAP3K14 (mitogen-activated protein kinase kinase kinase 14)
- MAP3K3 (mitogen-activated protein kinase kinase kinase 3)
- MAP3K7 (mitogen-activated protein kinase kinase kinase 7)
- MAP3K8 (mitogen-activated protein kinase kinase kinase 8)
- MAPK13 (mitogen-activated protein kinase 13)
- MEPCE (methylphosphate capping enzyme)
- MTNR1A (melatonin receptor 1A)
- MTNR1B (melatonin receptor 1B)
- NCK1 (NCK adaptor protein 1)
- NDRG1 (N-myc downstream regulated 1)
- NFKB1 (nuclear factor kappa B subunit 1)
- NFKB2 (nuclear factor kappa B subunit 2)
- NFKBIA (NFKB inhibitor alpha)
- NFKBIB (NFKB inhibitor beta)
- NFKBIE (NFKB inhibitor epsilon)
- NHLRC1 (NHL repeat containing E3 ubiquitin protein ligase 1)
- NUAK1 (NUAK family kinase 1)
- PAK2 (p21 (RAC1) activated kinase 2)
- PAWR (pro-apoptotic WT1 regulator)
- PCSK7 (proprotein convertase subtilisin/kexin type 7)
- PDIA4 (protein disulfide isomerase family A member 4)
- PLAUR (plasminogen activator, urokinase receptor)
- POLR3H (RNA polymerase III subunit H)
- PRKAA1 (protein kinase AMP-activated catalytic subunit alpha 1)
- PRKCE (protein kinase C epsilon)
- PRNP (prion protein (Kanno blood group))
- PSME3 (proteasome activator subunit 3)
- PTEN (phosphatase and tensin homolog)
- RAF1 (Raf-1 proto-oncogene, serine/threonine kinase)
- REL (REL proto-oncogene, NF-kB subunit)
- RELA (RELA proto-oncogene, NF-kB subunit)
- RELB (RELB proto-oncogene, NF-kB subunit)
- RIPK1 (receptor interacting serine/threonine kinase 1)
- RIPK3 (receptor interacting serine/threonine kinase 3)
- RUVBL2 (RuvB like AAA ATPase 2)
- SEC61A1 (SEC61 translocon subunit alpha 1)
- SEC63 (SEC63 protein translocation regulator)
- SIGMAR1 (sigma receptor chaperone 1)
- SIL1 (SIL1 nucleotide exchange factor)
- SLC2A4 (solute carrier family 2 member 4)
- SNCA (synuclein alpha)
- SPARC (secreted protein acidic and cysteine rich)
- SPART (spartin)
- SREBF2 (sterol regulatory element binding transcription factor 2)
- STMN1 (stathmin 1)
- SUMO4 (small ubiquitin like modifier 4)
- SVIL (supervillin)
- TAB1 (TGF-beta activated kinase 1 (MAP3K7) binding protein 1)
- TAB2 (TGF-beta activated kinase 1 (MAP3K7) binding protein 2)
- TANK (TRAF family member associated NFKB activator)
- TBK1 (TANK binding kinase 1)
- TCERG1 (transcription elongation regulator 1)
- TG (thyroglobulin)
- TMEM132A (transmembrane protein 132A)
- TMEM62 (transmembrane protein 62)
- TNFRSF1A (TNF receptor superfamily member 1A)
- TNFRSF1B (TNF receptor superfamily member 1B)
- TP53 (tumor protein p53)
- TP63 (tumor protein p63)
- TRA (T cell receptor alpha locus)
- TRAF2 (TNF receptor associated factor 2)
- TRAF6 (TNF receptor associated factor 6)
- TSHR (thyroid stimulating hormone receptor)
- UBQLN4 (ubiquilin 4)
- VWF (von Willebrand factor)
- YWHAB (tyrosine 3-monooxygenase/tryptophan 5-monooxygenase activation protein beta)
- YWHAZ (tyrosine 3-monooxygenase/tryptophan 5-monooxygenase activation protein zeta)

Gene list: HSPA5
heat shock 70kDa protein 5 (glucose-regulated protein, 78kDa). The protein encoded by this gene is a member of the heat shock protein 70 (HSP70) family. It is localized in the lumen of the endoplasmic reticulum (ER), and is involved in the folding and assembly of proteins in the ER. As this protein interacts with many ER proteins, it may play a key role in monitoring protein transport through the cell.[provided by RefSeq, Sep 2010] (NCBI Entrez Gene Database, 3309)
Link: http://www.ncbi.nlm.nih.gov/gene/3309
